Organism: Candida parapsilosis CDC317
Source: Gene Ontology annotations
Aspect: biological process
Evidence codes: IEA electronic annotation

Genes annotated directly (2):
- CPAR2_701190 (phosphatidylinositol-3-phosphate-binding ubiquitin-protein ligase): acts upstream of or within, IEA
- YUH2 (Yuh2p): acts upstream of or within, IEA

GO term: cytoplasm protein quality control by the ubiquitin-proteasome system
The chemical reactions and pathways resulting in the breakdown of misfolded proteins in the cytoplasm, which are targeted to cytoplasmic proteasomes for degradation.
Identifier: GO:0071629
Synonyms: cytoplasm-associated proteasomal ubiquitin-dependent protein breakdown; cytoplasm-associated proteasomal ubiquitin-dependent protein catabolism; cytoplasm-associated proteasomal ubiquitin-dependent protein degradation; ubiquitin-dependent catabolism of misfolded proteins by cytoplasm-associated proteasome
Parent terms: is a proteasome-mediated ubiquitin-dependent protein catabolic process; is a cytoplasm protein quality control; part of cellular response to misfolded protein
